CDK2 (cyclin dependent kinase 2) (part 1 of 3)
Homo sapiens, GTRD 20.06

Method: at least one ChIP-seq meta-cluster of the factor in the promoter, -1000 to +100 bp from the transcription start site

Bound genes (6866):
SP110, RPL31P18, AC010132.4, PIGB, ARHGAP45, RPS18, LOC112268270, SIAE, MTCO2P32, AC009032.1, ENSG00000261197, ENSG00000198526, PDE4D, LOC100420083, PER1, ENSG00000237609, ADAMTS6, FBXW7, TSEN2, TBC1D2, ENSG00000273171, CNOT12, LBR, FAM110A, APPBP2,
LEMD2, HIGD1AP6, P4HA2, ENSG00000228791, SRSF10, OR8H1, BIRC2, ENSG00000214192, RUSC1, TTC14, BNIP3P11, EXOC1, TRDMT1, RNU6-1205P, CFAP44, LOC105377329, ENSG00000258117, SOX5-AS1, TGM7, UBE2D1, RPL7AP56, HDAC7, AC005034.3, GOLGA2P1, ARPC5L,
AL049541.2, AC008250.1, ENSG00000166272, ENSG00000272269, CACNB3, KRT18P24, MIR3938, HACD3, PRKCH, PPFIA2, CSAD, HPYR1, FANCA, RAB11AP2, SV2B, PDE6C, POU5F1P6, SNORA38B, DCLRE1B, RN7SL841P, LOC124900184, PFDN1, RSPH9, GRIA2, ENSG00000225473,
YWHAQP7, PPWD1, C2orf92, OAS1, PUS7, PTK2B, ENSG00000229947, TAF8, WIPF1-AS1, DSG4, LINC01641, LIMA1, EIF4B, B3GNT5, AC005013.1, THADA, TRAF3IP2-AS1, TTC8, ENSG00000243675, ENSG00000267383, RRAGA, MYO3B-AS1, SLC35A5, DENND3, PCGF1,
DNHD1, USP21, TBCCD1, LINC00607, EPB41L1, ENSG00000223478, 7SK, MEIS1, ENSG00000242561, AC016957.2, MIR4686, AC010201.2, CHMP7, OGFOD3, TOX3, C1QTNF1, RNA5SP158, CSNK1A1, IFT57, KCTD1, MRPL10, SRGAP3, MMRN1, IGKV6D-41, GYG2P2,
HIPK1, NFATC3, PIGO-AS1, CFAP69, ENSG00000215448, KLF6, LOC105374171, ACLY, RNF212B, ATP6V1E1, ENSG00000279629, AC016885.1, VCPKMT, ZDHHC1P1, COPZ2, EFTUD2, PRKCSH, RNU6-987P, RAPGEF5, MYO18A, CDC7, MAP2K1, TXNDC15, TPM3, ENSG00000278865,
KCNMA1, ESM1, MICAL2, ENSG00000230147, ALAD, POMT1, PPP1R2, RICTOR, NR1H3, AQR, CHRM3, SNAPC4, GABARAPL3, AC008735.2, URB1, ENSG00000258104, ENSG00000243721, ENSG00000236692, RPL18A, CDKL4, API5, MCM3AP, PPP1R3C, RIN3, ENSG00000238055,
KLHL36, LINC00501, PRPF39, AGPS-DT, EDRF1, AC083864.1, ENSG00000253225, IGF2BP1, HELQ, CYP1B1-AS1, GSE1, ENSG00000267261, MIR155HG, ENSG00000231840, MAP3K9, DTNA, ENSG00000248761, ENSG00000253512, VCL, TCF25, DNAJB12, DAB2IP, ENSG00000219653, CHID1, ABLIM3,
TRIM65, EXOSC2, ENSG00000226199, FBXO15, DPP10-AS3, MAP2K6, ENSG00000257570, ZFAND1, METTL25B, MORN1, ARHGAP27P1-BPTFP1-KPNA2P3, AC074212.1, MAPK9, IL17B, SUPT20H, PLK2, RNU6-928P, AC006947.1, CHN1, RMDN1, SLC12A6, BAZ1A, MRPS27, ENSG00000229694, ENSG00000259404,
MACROH2A1, GRIK3, RPS10P13, PSPC1, AL023881.1, AC073325.1, NPPB, ENSG00000273903, NMRK1, POLE, PAFAH1B2P2, LINC02028, LRRC49, FHOD1, CRACDL, SENP1, DGKI, AC064807.3, CDH4-AS1, IGSF10, ENSG00000277541, KRT8, RPL29, ENSG00000267173, ORC6,
ENSG00000281721, ZNF569, FARP2, ENSG00000130703, SLC25A45, ENSG00000224039, THUMPD3-AS1, RNU6-238P, RNU6-367P, IGFBP7, CAMK4, STRBP, ENSG00000267001, AGPAT1, PPP2R5C, LTA4H, AL133372.3, ENSG00000233825, LOC124900496, NKAPP1, RNA5SP498, EFHD1, ALDOA, OSGIN1, AC008808.2,
AC025262.1, RPL27A, CCDC159, NRXN1, HOXA3, CAPN7, FAM86B3P, TRMT10C, CNPY2, TRIM35, IFRD1, NRXN3, ENSG00000249467, MUCL1, FLT4, ENSG00000276563, AC007423.1, RN7SL505P, MINDY3, EFCAB13, OPN5, CNTD1, ENSG00000238268, ENSG00000224367, FGF10-AS1,
SPAG9, GSDME, AP001330.1, ENPP5, ARHGEF17, DNAJC7, CENPW, SMARCC2, AKAP1, HDAC6, AC025171.4, MEAK7, ERICH1, DAP3, IDH3A, ENSG00000243531, IFRD2, C1orf232, RAF1, ENSG00000282728, NDUFB5, ENSG00000230124, CAPN12, ARL1, EIF1B,
FBXO9, MIR554, CLLU1, ENSG00000257599, ERBB2, TEPSIN, PTPA, FCMR, SNORD27, DDB2, CAPSL, APOBEC4, CAND1, CCDC112, ENSG00000232559, IQCE, LINC02709, ICAM1, ATP1B3, PYHIN1, GOLGA2P11, KLHL34, GZMM, LOC124900372, LMLN,
RN7SL39P, MSC-AS1, PAM16, ENSG00000254131, ENSG00000259354, SECISBP2L, KATNBL1, KIAA1217, ENSG00000241640, SLC29A3, ENSG00000218996, MUS81, DCUN1D1, DUT, AL139120.1, ZNF721, RN7SL762P, FAM107B, AC133540.1, B3GALNT1, AC009495.1, CPS1, ENSG00000259064, AC079763.1, RNU6-425P,
AC010267.1, CEP170, OR11M1P, AC087752.4, LOC124901197, KRT77, ABHD12B, MIR7159, ENSG00000223774, EIF4G2, AC011495.2, ENSG00000224822, LOC124904671, LINC02529, MSANTD2P1, ZNF335, TTC33, ENSG00000242390, AC021231.1, AC004448.1, ENSG00000259393, COPZ1, AC091062.1, SLC25A16, AC006441.4,
NBEAP4, ACSF2, PRKCQ-AS1, ENSG00000250249, ENSG00000217585, LMTK2, NEAT1, NBR1, SYT8, AL135936.1, PPP1R12B, AKT2, B4GALT7, ZBED5, RN7SL88P, RSRC2, AC015909.3, WWTR1, WNK2, FGD5, PLAC8L1, DDX18P3, LCE6A, SDHB, AFF4-DT,
SMIM35, KCNH1, THEM4, GMPS, PHLDB1, LOC100129589, NAP1L1P1, UGGT2, MIR6077, TMEM178A, MIR4692, TBC1D2B, HOOK3, LYLDT1, ENSG00000257763, THRB, RPL7AP38, SPPL2B, NEK3, LINC02173, CPT1C, PTTG1IP, SCRN1, CIRBP, ENSG00000280110,
LINC01192, AP001972.2, ALOX12B, AC106052.1, CLIC1, AL591770.1, RXRA, AC100835.1, RPS12P28, KBTBD2, TNIK, RN7SL709P, KLHL22, U4, SMIM36, SF1, DLX1, PPFIA1, ACSS3, RAD1, HSP90AA1, SNX2, HK2-DT, SUFU, CEP97,
SGK3, ENSG00000228657, ITM2B, PPP2R2B, MCMBP, UQCC2, MTFR2, SLC37A4, IMPDH1, POU4F1, ENSG00000272383, LOC101926964, HPS4, OR5A2, TRIM26BP, ENSG00000241767, HNRNPA1P17, TM4SF1, COLEC10, TC2N, AKAP9, CITED4, ENSG00000253605, AC092757.2, ENSG00000250048,
RGS6, SCYL1, IFITM9P, TRNT1, ENSG00000241907, RN7SL284P, ENSG00000258304, MCTP1, RALY, MYL4, TASOR2, ZNF496, MIR591, ENSG00000213087, ENSG00000273704, ZNF839, AC009318.4, ENSG00000267658, ENSG00000279861, MRC2, R3HDM2, FRG1CP, PRPF3, SPG11, ENSG00000258148,
CDK2AP2, LINC00489, DENND6A, BABAM2, FLRT2, KIAA0513, DDX25, FIP1L1, PHF14, CAMLG, ATP2A3, ASB13, STK17A, CFAP251, LINC00507, ENSG00000214900, ZNF518A, MTND4P1, CHGB, ARNT2, FCN2, LARP4, SNCAIP-AS2, SCN2B, ZBTB22,
NEU3, PDZK1, TOR3A, ATP5MC2, USO1, SPRR2C, FAM76B, DOCK2, DTX3, AC027117.1, RAB21, ZNF107, LINC02412, MDM2, ZBTB45, ENSG00000274149, SNHG20, RPL27AP8, ENSG00000237193, DUSP10, ITGB2, LAMC3, STK10, ENSG00000237674, ABCB9,
ABT1, AC022447.7, INPP4B, CRYZL2P-SEC16B, FCRLB, ENSG00000235088, LOC400026, HEXD, KIT, GNS, WEE2P1, GBA1LP, IRAG1-AS1, RAB37, GPR176-DT, PTEN, RPS2P46, AL355974.2, MANBA, PRKAR1B-AS2, TIMM50, METTL4, RPS6KA4, ENSG00000260927, RNY4P13,
LINC02317, RNA5SP441, MRPL48, KDM5B, STAT6, TMEM132B, BOC, CUEDC1, MTND1P15, ENSG00000163156, MTCO2P15, DCDC1, ENSG00000200312, CSNK1G3, GULP1, PAQR9-AS1, RN7SKP190, SBNO1, ENSG00000234478, ENAHP1, SLC16A7, ERCC6L2, POLM, CLK2, ARMH1,
CFAP141, AL513523.3, RNU6-742P, MT-TA, ZNF837, RNU6-982P, DCST1, MRTFA, SYNE2, KCTD15, ADGRB2, ENSG00000229036, DDX3X, ERMARD, KPNB1, ZNF672, PLD4, CDK5, ENSG00000213277, CD99, LOC101929566, CEACAM22P, EIF3B, EEF1A1P25, IL6R-AS1,
ELAVL4, RNU6-1322P, SNORD28, FAM87A, SPTBN2, CCDC87, BARD1, ENSG00000228548, GSTP1, USP7, AC106795.2, BNIP2, LINC01704, ZWILCH, ATF6B, BTD, UBAP2L, DDX59-AS1, DMXL1, CEACAM19, YTHDF3, SNORD38A, BTBD9, PRRT1B, PAPLN,
ANAPC7, KDM3B, ENSG00000280020, ENSG00000232498, MMP7, OSBPL10, ITIH5, ENSG00000255198, UXS1, NDUFA8, CD44, OR56A3, PCA3, KDM7A, PDLIM1P2, FLYWCH1, LINC02433, MIR454, ABLIM1, SALL4P1, AL049829.2, EVA1A-AS, OLFM1, AL929236.1, ENSG00000237540,
PRXL2A, SLC9A5, SMNDC1, GRIP1, ARAP1, CCNH, LOC100533631, PRLR, ENSG00000249362, CAD, TRIM9, HMCN1, ENSG00000258785, AP000892.1, ENSG00000280530, ACAP2, ENSG00000224302, RNU6-525P, UBR4, RPL23, LINC00216, AL590714.1, ENSG00000275613, HEXIM2-AS2, ENSG00000226860,
TCP11, AXDND1, ARHGEF3, MIR511, NOTCH4, ENSG00000256826, FST, PRRG1, HECTD2, FAM219B, LOC105375050, FBLIM1, PSMC6, HELZ, SLC7A13, NALT1, ENSG00000263731, MXRA7, ENSG00000213701, ENSG00000229281, BZW2, AC018926.1, C1orf167, ACP3, LINC01973,
ZPBP, XRCC2, CCS, RN7SL420P, MIR3178, EFR3A, DCTN1, FILIP1, AP005264.1, LANCL2, PCDHGB6, DFFBP1, ENSG00000244265, ARHGAP8, RNU6-1280P, ENSG00000225561, LBX1-AS1, TPRXL, AARS1, SNORA13, GATC, PIP4K2C, COLCA1, ST14, SLC12A7,
RC3H1, SNUPN, ENSG00000217576, CLIC3, RNU7-41P, AL451081.1, ARF4, ENSG00000248926, OR14A2, PIK3R1, TESC, ENSG00000270712, MIS18BP1, KRT8P39, CLN8, RPL23AP42, ILK, TNFSF15, STK38, ENSG00000226098, ENSG00000258769, AC010538.1, ZNF84, HOXA5, ENSG00000271086,
RNF185, MIR760, IGIP, ZNF92, ENSG00000274397, CRYGS, WDR20, SLC2A13, ENSG00000267554, GFI1B, PANK1, CLN8-AS1, ENSG00000256678, CCDC62, PAQR4, RSPH1-DT, RADIL, SLC6A6, ENSG00000232739, RN7SL141P, MMP13, CDC25C, ENSG00000259157, RORA, SULF1,
MCM3, ENSG00000279002, LMNB1-DT, PKD2L1, ATP8B4, HHLA1, SORBS3, LINC00676, AL589935.1, AC013714.1, RNU4-11P, WRAP73, CDC123, ENSG00000266923, PCED1CP, KTN1, RPS25, AC099687.1, ZBTB10, ENSG00000250349, BTLA, UTRN, DNAH17, CNOT1, HOXB7,
ENSG00000213045, NEK11, GHRHR, ELP2, JARID2, C3orf49, AC008543.4, TARDBP, CASKIN2, ENSG00000225418, AL359792.1, DPY19L1, ENSG00000256482, GPATCH2L, SNORD116-1, AC109471.1, PAPPA-AS1, MYB, GRM5P1, FYTTD1, FAM169BP, ENSG00000242970, PLAC9P1, TIMM44, AC023510.2,
RNU6-406P, TACC2, PLBD2, FBXO34-AS1, STRN, ARL15, ENSG00000251131, DLG1, ZNF22-AS1, RPS10P12, ADSS2, EIF4EBP1, LINC00665, NLRP3, GDPD5, SUMF2, MANCR, SOX5, SVOPL, SNORA62, SLC3A2, ABCA7, RPL26L1, ENSG00000224896, ENSG00000223599,
AC007620.2, POLR2B, KRTAP9-10P, ANK3, SPMIP3, CLMB, AP003071.3, PTPRM, C1orf105, THBS1, TBC1D22A, FAM133FP, LMBR1L, AC025287.2, MDGA2, OR9G1, CENPVL3, ENSG00000228639, TESMIN, OR7E19P, AC018511.2, PTPRZ1, TXNDC17, CEP152, C12orf56,
DDX6, AKTIP, LINC02039, SSPN, BLOC1S1, CCAR1, ATP8B5P, TNRC6A, MIR3936HG, MTARC2, CSTPP1, RUNX1T1, TRIB1, MTCO1P14, ENSG00000229325, HSPBP1, ABCA1, FAM13B, CPNE8, RNU2-24P, INTS6, SCIN, AL513534.2, NUP214, SKIC3,
RNU6-914P, PIMREG, RNU6-821P, ENSG00000237612, SLC35B1, MYO1D, ADK, CPVL-AS2, HERC3, ENSG00000256292, OR52A1, RAPGEF6, MIR3612, PLCXD2, AC005479.1, HFE, STON2, XKR3, COXFA4L2, CCDC9B, PITRM1, AC244100.2, LINC02458, CLINT1, ENSG00000233908,
ENSG00000277748, LINC02375, ENSG00000280016, PCDHB2, AC012668.2, ENSG00000279752, ENSG00000259059, TLK2, DHRS11, GGACT, SOSTDC1, ENSG00000203804, ENSG00000254328, ENSG00000241383, POU2AF1, ENSG00000220734, ENSG00000276530, AC114956.3, NGFR, ROBO2, AC121154.1, TRIP4, HECTD3, PSMB4, AC008079.1,
ENSG00000280321, INSL6, ENSG00000278989, AL390760.1, INHBE, ENSG00000232389, AP001626.1, ENSG00000177418, SH3RF1, ST13P15, FHL1P1, SEC61G, ENSG00000227036, TMEM68, ENSG00000228002, ENSG00000278217, CNTN2, MTATP6P9, RYR3, TTI1, ENSG00000266448, ENSG00000223849, LINC00705, IDI1, FTO,
RNU6-720P, ENSG00000234062, LRRC34, MAPRE2, PMF1, RASSF8, RNA5SP361, PARP15, TIMP2, GALNT6, DRAM1, HNRNPA3P11, EIF4A2, RNU6-1213P, MTCYBP33, ATG16L2, ZNF41, PPP2R2B-IT1, ENSG00000267604, WDPCP, CCDC137, ENSG00000215049, ATL1, SDF2, RPAP2,
ENSG00000243766, MYCBP2, AC012322.1, HSD17B1P1, MAP4K3, B4GALT4, PLEKHA2, XPO6, AC090589.2, ZNF250, LOC124906685, EHMT1, UBE2V2, MORN5, PI3, RPL26L1-AS1, MIR1343, CBFA2T3, NCKAP1L, GABPB2, PLRG1, RGS5-AS1, LINC01987, OTX2, SMYD2,
THSD4, IL6R, ASB8, RUVBL2, RPL10P12, AC012613.2, E4F1, GEM, RNF14, OR10G4, MTCO1P30, ENSG00000254363, LOC124904984, RN7SL145P, CLECL1P, BRD9, LOC102724323, RAD54B, HYKK, TNRC6C-AS1, PCDH1, HSD11B1L, ADAP1, STYX, RNU6-646P,
IDNK, SH3TC2, MIR378D2HG, RNU6-895P, AC022498.1, MEF2C, FAM86C1P, TMEM231, GLUD1P3, ENSG00000231113, VPS26C, ENSG00000215871, SLC39A3, ENSG00000228437, AC092117.1, ENSG00000240427, CABLES2, MSRB2, KCNMB3, ENSG00000224157, LINC02980, HACL1, FAM217B, NT5C3B, SKAP1-AS2,
KRT8P12, ENSG00000258271, ENSG00000270491, ENSG00000259370, ENSG00000115239, LIMK1, DGAT1, NDUFB4P3, ENSG00000260795, CCDC144CP, AL160286.3, KCTD14, RNU6-1249P, APRT, MCCC1, TMEM179, ENSG00000279869, JAKMIP2, SLC2A4RG, RN7SL163P, LOC124900322, LINC02583, LINC00391, GABRB3, HERC4,
CROCC, RNA5SP72, ZMYND19, THRAP3P2, GNB5, C11orf97, ENSG00000259846, TBCEL, ATP5MC1, CDON, GARNL3, AC018410.2, ENSG00000261457, AC008277.1, ENSG00000249820, REEP5, ENSG00000261313, H3-3B, ENSG00000259322, P4HB, AC091891.1, CCT3, SUCLG1, SLC25A13, BAALC,
ENSG00000280128, ENSG00000246982, LOC101928596, ANKRD11, YJU2B, AURKAIP1, C3orf18, PCMTD1, LAP3, FGFR3P4, SLIT2, SOX21, ENSG00000273433, TNPO2, IGHVII-60-1, BCHE, GALNT9, NOS2, CORIN, CCNY, DRC9, TBCD, ENSG00000254616, ERCC4, ENSG00000232161,
ANKRD62, RBKS, RPL21P57, S100A11, TOP2A, ZC3H12C, MTDH, MAP2K5, OR2AK2, CADM2, MIR3609, SLC25A39, AC004241.2, ST20, ZNF500, ACSBG1, TNFRSF10B, CTSH, ADPRHL1, NDUFB6, IGF2BP2, ENSG00000253660, MRPL32, CDC26, ENSG00000156273,
TRIM42, ZBBX, PRTG, LINC00942, ZNF213, GNL2P1, AC027288.1, SDK1, NFKBIE, DMBT1L1, CD36, ALDH1A2, SLC41A1, MIR4698, KHDRBS1, ENSG00000201583, ADGRD1, UGT3A1, KIAA1328, NAT10, TTLL4, BRMS1L, SPDL1, COPS5, ENSG00000253178,
UBE2F, FAM187B2P, ENSG00000259367, SIX1, AC092757.3, DHFR, KRT10, SPOCD1, LRRC28, UFSP2, ANKRA2, LDHB, UBE2Q1, SNAP23P1, DPY19L2, NIBAN1, SH3BP5, TXNDC11, MKS1, CDCA3P1, MIR6854, TGIF2-RAB5IF, GPR171, SNORD53, LOC100130881,
ENSG00000271490, QSER1, INTS2, DAD1, DNAJB11, ENSG00000257564, SLC19A1, TRAPPC3, ADGRA2, RPL7P24, KRT31, LCP2, ENSG00000259957, CTPS1, SEMA4D, FBXL5, MIR3193, ENSG00000274520, ENSG00000272888, AL160408.2, RNU6-758P, BLTP3B, ENSG00000240995, ENSG00000282940, AC004917.1,
RPSAP55, C16orf95, PSMG3P2, ZNF800, EPHB6, LINC02372, TM9SF4, MATN2, TAPT1, ENSG00000277081, ENSG00000237970, UCN3, ENSG00000279527, EIF4A3, ENSG00000230182, AL390961.2, ATP2A2, PNRC2, ENSG00000243027, DDI2, GTPBP2, TATDN3, AC013472.2, GNB4, RPL36P7,
DIS3L, CCDC138, ENSG00000276156, HAL, FKTN, LOC403312, CRABP1, ENSG00000255236, PVT1, RN7SKP52, LOC100421603, HYCC1, TMEM63A, CSHL1, PLEKHG7, ENSG00000278513, ZSCAN31, ENSG00000232354, SPARC, SCG5, DPYSL3, LOC644169, ENSG00000149557, ENSG00000248349, CHST15,
ENSG00000239523, ENSG00000280049, HSPA14, IMMP2L, DHTKD1, LINC00877, SPA17, TRIM44, CCER1, AC018695.6, MRPL36, AC010261.1, ZNF213-AS1, HYI, XYLT2, OR10N1P, ZEB2-AS1, HBP1, IFT38, ENSG00000253126, IGFN1, ZFYVE27, ENSG00000282907, CNTN1, SDCBPP1,
AC106895.1, LOC124906209, CAGE1, ASIP, SPTSSB, MEX3A, CHMP1A, LINC02268, LOC105375844, AL358393.1, MIR22HG, C8orf34, SYNGR2, KRABD1-AS1, CCDC102B, DIS3L2, RNU6-377P, HMGB3, MIR15B, EPC1, AL365356.3, TRAF6, RNU6-1291P, ANKMY2, CLSTN2,
FMNL3, RNU6-500P, ENSG00000228681, ETFBKMT, AC011990.1, SPATA16, ENSG00000242119, ZDHHC12, ENSG00000176124, HAGHL, HMGB1P46, CLIC2, CXCR3, AURKBP1, RNU6-363P, TRAF1, ENSG00000227002, POLG-DT, ENSG00000173867, AC111170.1, PIAS1, LOC124900324, AHRR, C10orf143, MICAL3,
ENSG00000253959, FBXO45, UBE2E1, ACAD11, TARBP1, DGKZ, ENSG00000234625, IL1R1, SPTLC1P3, LEFTY2, PRR3, MAP4K2, FAM133GP, RN7SL285P, PACSIN2, CAPSL-DT, TNXB, ASAH1, OSGIN2, AC007603.1, ARHGAP28, AKAP10, AC005082.1, RMDN3, IGF2BP3,
ENSG00000254119, GRB10, DEPDC1B, ENSG00000262099, FICD, MSH5, RNA5SP168, CPD, AP001160.2, LOC121725015, IQGAP3, HIF1A-AS3, SNORD22, MAP3K1, KDM5C, AL008726.1, ENSG00000259615, GGH, LINC00708, LOC105371574, RN7SL392P, HPS1, PXN, SCAMP2, QDPR,
ENSG00000237646, BDH1, ANKLE2, NBN, ENSG00000250256, ENSG00000228801, AL133342.1, LIN54, SNX3, ENSG00000274293, EXD2, SNORD14A, ZNF474-AS1, RPL36AP35, RPLP0P3, WHRN, RANBP17, SIN3A, STARD13, AC083806.2, ANKFN1, ATP5F1A, AGTR1, MRPL9, TNS2-AS1,
TMEM250, SYNE4, IFI16, RFX8, PCDHB1, UCKL1, RNU6-376P, MYLK, SORL1, RN7SL798P, FAM240B, TUBG2, ENSG00000233040, AQP4-AS1, MORF4L1, UBAC2, AL133215.1, ZNF16, KRT35, FLVCR2, ENSG00000261333, ZCCHC24, PIGG, PCDH15, SLC26A10P,
ENSG00000280042, ENSG00000271874, SETD3, ENSG00000258754, PRR16, CCT6P3, AL691515.2, PBX1, CNOT2, ENSG00000276087, TMEM132A, DENND4B, ALKBH5, CCM2, AJ006995.1, EEF1A1P24, ENSG00000229747, ENSG00000242358, NOL7, ENSG00000224427, DPP3P2, TSSK1B, BRINP3-DT, AHI1-DT, ENSG00000152926,
HMGB3P4, EARS2, KCTD18, VHL, AC114284.1, RNU6-191P, PIGS, ENSG00000116957, FASTKD4, ZBTB20-AS1, CCT6A, ASCC1, S100A4, H2AZP5, TRIM25, MYOT, ENSG00000259635, LRRC1, C6orf89, GLIS3, AC110792.2, VPS50, AC069133.1, CRB1, PLA2G4A,
DNAAF11, ZPLD2P, ENSG00000235347, ENSG00000258077, MBLAC2, TOB1, DROSHA, SETX, GPR160, ZDHHC14, ENSG00000275630, AAMDC, BBOF1, OVOS2P, ZNF37CP, TIPE2, TSSK3, ERICH6, ENSG00000242507, MGRN1, ENSG00000250768, SLFN11, CHFR, TBL2, MMP24OS,
EBAG9, MIR3160-2, GARS1P1, MKNK2P1, ENSG00000249829, TECTA, MATK, ENSG00000227776, LOC124904039, ZNF475, ENSG00000253669, ENSG00000235371, BOLA2P2, IL18BP, ENSG00000275875, C8orf88, BNIPL, PFKFB1, TRIM28, ENSG00000255933, U2SURP, ENSG00000276690, PLCG1, GPSM1, PSTPIP2,
MTG2, AL049780.2, TBC1D9-AS1, DOP1B, DPAGT1, TGM4, AC006238.1, ENSG00000279372, CCL3L3, ENSG00000261617, LOC100132977, MECOM, TRIQK, DCAF5, ABCA17P, ERLN, RPL37A, LOC100422188, ABCC10, ENSG00000279700, SECISBP2, IQGAP1, COMMD10, ENSG00000241030, CENPM,
SAMD15, SLC43A3, MIR365BHG, ENSG00000233990, ABHD12, MIR5009, PPP2CB, DNAI1, ENSG00000224946, AC006441.3, RAPGEFL1, ENSG00000278861, LOC100420647, ARID2, AL928596.1, FAM186A, ENSG00000259288, LOC101926907, SLA, CSRP2, SYNPO, LOC124900539, NAALADL2-AS3, LOC100420096, ENSG00000213981,
RPL7L1, TMEM44, RNF213, L3HYPDH, ZMAT4, GOSR1, ENSG00000226355, ZNF568, AC009041.3, CTNNB1, CA1, RSPH1, DHX36, BIRC3, ENSG00000224943, LINC02679, LINC01410, SLX9, H2BC4, H2AC6, AC021736.1, YTHDC2, PLAUR, LOC402229, SCARNA4,
MIR6738, BRINP3, FLJ13224, FXR1, OGFOD2, EXOC3, ENSG00000277981, LINC00210, CCNJL, WDR41, AC110285.4, TNIP3, SMG8, RPS6KA5, ATM, ENSG00000271629, GPN3, SEC61A2, RNU6-486P, CSNK1G1, LZTS2, AC122710.1, SKIDA1, DGKG, MTFR1,
ENSG00000235431, JUN, HID1-AS1, ENSG00000254099, SRSF2, PAWR, PIGU, RNA5SP42, CT83, ENSG00000260156, ENSG00000254819, NT5DC3, CCT5, AP001178.1, ENSG00000236907, ENSG00000144785, ENSG00000228780, TPK1, ANKUB1, NDUFV2-AS1, BAHCC1, COPA, LINC01502, TMEM70, MYOZ3,
ZSCAN10, ENSG00000230777, ENSG00000280200, GNL1, CYTH4, MAN2B1, SDHAP3, ENSG00000242791, LOC105376654, FOXP1, USH2A, ENSG00000260475, LINC00703, AC007953.1, CDKAL1, ENSG00000245958, PYDC2, AC089999.2, YEATS2, ENSG00000253991, LOC101929270, HNRNPA1P57, CFAP100-DT, MIR100, KAT2B,
ZC3H14, SPATA6, ENSG00000235489, TTC9, TBC1D31, IGFBP5, ENSG00000186448, RBM45, OR13G1, GRAMD1B, GALNT13-AS1, STARD3, TTC9C, ENSG00000270874, NIPSNAP2, RSF1, TM2D3, FTLP19, ENSG00000232718, AC011815.2, RPL24P7, CNGA1, IL20RB, ECEL1, MINPP1,
POLN, HSPB8, NME9, SLC8B1, MBNL2, ENSG00000280351, HSP90AB7P, ENSG00000213209, RPL10AP9, RNU4ATAC11P, PRKD3, SWT1, ENSG00000280561, TMX1, CSNK2A1, CP, RBM17, SKAP2, DEF6, ARPP21, ATP2B2, SAMD12, RBL2, HEY2-AS1, AC002401.3,
NUDT1, RNU2-5P, HBEGF, CNTNAP2, RNA5SP21, DELEC1, TNFRSF10B-AS1, MAP3K4, ENSG00000226166, DNAJC21, ENSG00000242850, YIF1A, MORN4, ENSG00000259434, CMKLR1, SLC25A46, LOC124906148, ENSG00000258107, EIF3D, TTC17, AP003128.1, SYVN1, MIR488, PATL1, ENSG00000275130,
SLC29A1, SOX2-OT, PPIP5K2, TMEM237, AC020900.1, TCERG1, SYNJ2, ANAPC5, MYL2, CNPY4, SUOX, MINCR, MSRB3, ENSG00000227004, DCPS, PAAF1, RNU6-922P, CPED1, PIGC, ACP2, LINC03002, GBA1, SLC9B2, RN7SKP97, CERS5,
TMOD3, TMEM132E, DUSP9, EDC4, PFN4, ATP2C2-AS1, ENSG00000243799, ENSG00000230289, LOC105372244, CDC42SE1, MTAPP2, AC005899.5, DCHS2, FAM168A, AC016229.1, RNF166, NPNT, MLLT10, TCF19, NRN1, FDCSP, ZGPAT, AP003396.3, ENSG00000258897, RAB30,
NTM-AS2, MARK2, PIGL, ZBTB11-AS1, ENSG00000251368, GHRL, ZNF644, CTNNA1, PCBP3, GNPDA1, CFAP157, PRMT7, ZC3H12A, CLASP2, POU6F2, COXFA4, TMEM243, AC103952.1, AC087289.4, RPL23P7, ULK2, RPS15P8, MSRB1, OTUD7B, SLAIN2,
CLDN16, AC093534.2, CNTN5, CCNDBP1, ARMC3, PAK1, NPSR1-AS1, LSS, NEUROD2, PBLD, GALC, UNG, MALAT1, NEXN, ENSG00000255033, MAST4, MTHFD2L, AL031768.1, G3BP2, SCPEP1, ENSG00000263862, PARAIL, SLC47A1, PCNP, FAM107A,
SPTA1, APEX2, CCNT1, RHOT1, RPL27P11, NBEAL1, RN7SKP226, LINC01569, AC019080.5, RNU6-1068P, ENSG00000270322, ENSG00000222439, ENSG00000273015, ATR, ENSG00000261606, LRP5L, NDUFAF6, GPX3, ENSG00000225675, LOC105372069, SNORD116-4, SMCO1, SCAT1, CFAP418, ZSCAN2,
RPS2P42, TGFBR2, AP002358.1, PDZRN4, ZACN, JAML, ENSG00000261970, RAB5C, GPNMB, ANKS3, ARID4B, MTERF4, ENSG00000260051, USP24, NOXA1, CBL, RUFY2, GUCA1A, AC022447.3, LOC124900318, PITX1-AS1, AC100801.1, ENSG00000269939, ATOSA, C11orf96,
RBM22P4, ZDHHC16, ENSG00000254112, ENSG00000234862, GGA3, RABGAP1L-DT, DLGAP5, MTURN, KYAT1, ZNF385B, ENSG00000223967, MAZ, AC007159.1, AC009133.4, FBXO21, LINC02108, CIC, ENSG00000282996, ENSG00000249904, ENSG00000258311, AC104662.2, CYB5R5, RNU1-104P, MBTD1, ENSG00000258674,
BMI1, AGAP6, SDCCAG8, ODF2, AC090502.2, ROBO1, ENSG00000250387, ENSG00000255513, WAPL, ENSG00000248092, FOXJ3, ABCF2P2, CICP12, NENF, PLK1, WASHC4, RAB11A, AC007879.2, LOC107984098, FKBP11, LPIN3, PCDHB7, HLA-DPA1, CACNB1, ENSG00000249947,
PATL2, IKBKB-DT, VEZF1, BCKDK, EPN2, CHCHD6, MEIS2, SNORA72, RIOK1, CEBPD, RHEX, RNA5SP339, AL137220.1, AC120042.2, AC061975.1, ENSG00000231276, GRIA4, AKAP17A, CD151, RPL13P14, HOOK2, RNA5SP227, SH3RF2, ENSG00000278915, TMEM62,
CHN2, CHRD, MRPS30, AC006027.1, ATF5, XYLB, LOC124900448, IKZF3, NAALADL2, OR6K3, ENSG00000201533, RNVU1-23, ZNF692, CIAO2A, AL031593.1, MTREX, SHANK1, GORASP2, ENSG00000256972, CLK3, LINC02932, GRM1, AIDAP2, FBXL17, AC092958.2,
LINC01500, IL5RA, ENSG00000231961, AL161668.2, DNAJA4, RPEP6, AC006974.2, LINC01180, FOLR3, ENSG00000282988, DLEC1P1, ITGA11, SIRPA, AC093512.1, ENSG00000205955, RTN4IP1, RSBN1L, NICN1, SBF1, ABI3BP, AC022306.2, CORO1A, RNU6-679P, HSPA12A, SOX9-AS1,
ANKRD11-AS2, NSD3, INTS7, ENSG00000279310, ENSG00000253654, RNU2-4P, TRBJ2-1, LOC124900242, XPO7, SETBP1, LOC105375814, CCDC15, AC103681.2, GNAL, ENSG00000279702, ABCC2, ENPP3, PPP5C, AC022726.2, ENSG00000253410, LINC02356, ATP11C, RNU6-1052P, ENSG00000232727, FRA10AC1,
DIPK2A, ENSG00000233129, FGFR4, SEC16A, AP003068.1, ASPH, GCHFR, S100A5, TTLL3, SNORD25, ENSG00000250441, BCAR1, OR5H5P, DENND10, AC016405.1, AL049796.1, TCTN2, TMED4, SCAPER, EDC3, ENSG00000229989, GPS1, SLC22A5, NR4A1, ENSG00000226822,
ANKRD46, HVCN1, PITRM1-AS1, CDCA7L, LOC124901858, ATF7, AC009117.2, SKIC2, VN1R57P, CCT8, PIEZO1, COLEC11, RNA5SP491, TPD52L1, AC093334.1, RAD51D, PPM1L, LOC100422441, ENSG00000270714, TBX19, GAD1, TBC1D15, RPL31P13, NDRG1, BLTP2,
AL121672.3, ASNSD1, DPPA3P7, AC130371.1, RANBP1, PPP2CA, IQGAP2, PHC3, ENSG00000273628, PLS1, PSMG3, AP001453.1, MARCHF3, ENSG00000281674, LINC02554, ARPC2, PKN2-AS1, RPL32P30, ST13, SAMD4B, RPSAP7, PNMT, ENSG00000254992, CUL9, MSLNL,
ADAM2, AL354994.1, ATP6V1G2, RPS3AP38, RIMKLA, IGKJ2, PARVB, FRG1HP, ACSF3, ENSG00000251521, TTLL5, COMMD2, EHBP1-AS1, AC092803.1, AC127024.4, AC079336.1, HNRNPA3P5, TEX19, AC009041.1, PPFIA4, PRRC2B, HYI-AS1, MAP3K6, BALR6, MACC1-AS1,
GMNC, IKBKE, ENSG00000255471, ETV1, CCDC18, DNAJC19P4, TPM1, KLHL30, HLCS, PLA2G4C, GSK3B, STAMBPL1, RPS11, CENPH, CPN2, ENSG00000270856, PDE7B, CCDC38, LOC124901508, DUTP6, CCDC150P1, CLMN, PCOLCE2, NUF2, STAG2,
ZBTB38, LIN7A, PSG7, LRRC8A, MASCRNA, DMTF1, ESRRG, H2BC21, PIGO, CRADD, ENSG00000178660, LRCH3, ENSG00000254427, CFAP20, AC009262.1, DYNC2H1, HCN3, KCNG1, PRPF18, CD55, URGCP, CREB3L1, STK39, RNF135, ENSG00000256108
